# HRPT-related hyperuricemia

Organism: Rattus norvegicus
Source: Alliance of Genome Resources disease annotations
Evidence codes: IEA electronic annotation

A hyperuricemia characterized by excessive purine production often resulting in renal stones, uric acid nephropathy, and renal obstruction that has material basis in hemizygous mutation in the HPRT1 gene on chromosome Xq26.2-q26.3.

Associated genes (1):
- Hprt1 (hypoxanthine phosphoribosyltransferase 1): implicated via orthology, IEA based on HPRT1 (Hsa)

Identifier: DOID:0112127
Synonyms: Gout, HPRT-Related; HPRT deficiency, grade I; HPRT-related hyperuricemia; hypoxanthine guanine phosphoribosyltransferase 1 deficiency, partial; hypoxanthine guanine phosphoribosyltransferase deficiency, grade I; hypoxanthine guanine phosphoribosyltransferase partial deficiency
Parent terms: is a X-linked recessive disease; is a gout; is a hyperuricemia
